# mitochondrial translational initiation

Organism: Gallus gallus
Source: Gene Ontology annotations
Aspect: biological process
Evidence codes: IBA biological aspect of ancestor

The process preceding formation of the peptide bond between the first two amino acids of a protein in a mitochondrion. This includes the formation of a complex of the ribosome, mRNA, and an initiation complex that contains the first aminoacyl-tRNA.

Genes annotated directly (2):
- MTIF3 (mitochondrial translational initiation factor 3): involved in, IBA
- MTIF2 (mitochondrial translational initiation factor 2): involved in, IBA

Identifier: GO:0070124
Synonyms: mitochondrial translation initiation
Parent terms: is a translational initiation; part of mitochondrial translation
